chronic rhinitis
Xenopus laevis, Alliance of Genome Resources disease annotations

A rhinitis which is persistent and long-lasting. It may occur with diseases such as syphilis, tuberculosis, rhinoscleroma, rhinosporidiosis, leishmaniasis, blastomycosis, histoplasmosis, and leprosy, all of which are characterized by the formation of inflamed lesions (granulomas) and the destruction of soft tissue, cartilage, and bone. Chronic rhinitis causes nasal obstruction, pus-filled discharge from the nose, and frequent bleeding.

Identifier: DOID:8252
Parent terms: is a rhinitis
Evidence codes: IEA electronic annotation

Associated genes (2):
- edn1.L (endothelin 1 L homeolog): marker via orthology, IEA based on EDN1 (Hsa)
- edn1.S (endothelin 1 S homeolog): marker via orthology, IEA based on EDN1 (Hsa)
